alpha-beta T cell activation
Homo sapiens, miEAA, miRPathDB GO Biological process mature

microRNAs (17):
hsa-miR-1181 hsa-miR-200a-3p hsa-miR-101-3p hsa-miR-153-3p hsa-miR-34b-5p hsa-miR-133b hsa-miR-9-5p hsa-miR-125a-5p hsa-miR-148a-3p hsa-miR-200c-3p hsa-miR-451a hsa-miR-33b-5p hsa-miR-21-5p hsa-miR-29b-3p hsa-miR-34c-5p hsa-miR-200b-3p hsa-miR-223-3p
